Organism: Macaca mulatta
Source: Gene Ontology annotations
Aspect: cellular component
Evidence codes: IEA electronic annotation

Genes annotated directly (2):
- MEP1B: part of, IEA
- MEP1A: part of, IEA

GO term: meprin A complex
A protein complex that is located in the cell membrane, and is involved in the metabolism of peptides, including neuropeptides. The complex has metalloendopeptidase activity that catalyzes the hydrolysis of protein and peptide substrates, preferentially on carboxyl side of hydrophobic residues.
Identifier: GO:0017090
Synonyms: PABA peptide hydrolase complex
Parent terms: is a membrane protein complex
